Set: MP_ABNORMAL_CORONARY_CIRCULATION
Species: Mus musculus
Database: MSigDB 2026.2.Mm, Mammalian Phenotype Ontology
Description: any anomaly in the circulation of blood through the vessels that supply the heart
Exact source: MP:0006111

Members (10):
Adora3, Trpv1, Timp4, Vegfa, Nos3, Lepr, Nt5e, Mb, Nos1, Lama4
